Streptomyces virginiae: curated Gene Ontology annotations
Source: UniProt-GOA
Evidence codes: ISS sequence or structural similarity

L-valine dehydrogenase (NAD+) activity (molecular function, GO:0043837)
- vdh (Valine dehydrogenase): enables, ISS
